negative regulation of intestinal epithelial cell development (GO:1905299)
Mus musculus, miEAA, GO Annotations mature

microRNAs (1):
mmu-miR-29b-3p
